Gene set: gabrb2
Organism: Homo sapiens
Source: Harmonizome dataset GeneRIF Biological Term Annotations
Set type: biological term
Association: gene-biological term associations from literature-supported statements describing functions of genes
Measurement: association by literature curation
gamma-aminobutyric acid (GABA) A receptor, beta 2. The gamma-aminobutyric acid (GABA) A receptor is a multisubunit chloride channel that mediates the fastest inhibitory synaptic transmission in the central nervous system. This gene encodes GABA A receptor, beta 2 subunit. It is mapped to chromosome 5q34 in a cluster comprised of genes encoding alpha 1 and gamma 2 subunits of the GABA A receptor. Alternative splicing of this gene generates 2 transcript variants, differing by a 114 bp insertion. [provided by RefSeq, Jul 2008] (NCBI Entrez Gene Database, 2561)

Genes (8):
- GABRB2 (gamma-aminobutyric acid type A receptor subunit beta2)
- OPRM1 (opioid receptor mu 1)
- GAD1 (glutamate decarboxylase 1)
- GAD2 (glutamate decarboxylase 2)
- GABRB3 (gamma-aminobutyric acid type A receptor subunit beta3)
- GABRR2 (gamma-aminobutyric acid type A receptor subunit rho2)
- GABRA6 (gamma-aminobutyric acid type A receptor subunit alpha6)
- DRD2 (dopamine receptor D2)
